ATP:phosphate antiporter activity
Schizosaccharomyces pombe, Gene Ontology annotations

Enables the transfer of ATP from one side of a membrane to the other according to the reaction: ATP(out) + phosphate(in) = ATP(in) + phosphate(out).

Identifier: GO:0140987
Synonyms: ATP:inorganic phosphate antiporter activity; inorganic phosphate:ATP antiporter activity
Parent terms: is a ATP transmembrane transporter activity; is a organophosphate:phosphate antiporter activity
Aspect: molecular function
Evidence codes: ISO sequence orthology

Genes annotated directly (1):
- SPOM_SPBC12D12.05C (calcium-binding subfamily carrier protein): enables, ISO
